# chromosome 1q21.1 deletion syndrome

Organism: Saccharomyces cerevisiae S288C
Source: Alliance of Genome Resources disease annotations
Evidence codes: IEA electronic annotation

A chromosomal deletion syndrome that has material basis in a contiguous deletion of the 1q21.1 region on chromosome 1 and is characterized by an increases the risk of delayed development, intellectual disability, physical abnormalities, and neurological and psychiatric problems.

Associated genes (1):
- FMO1 (N,N-dimethylaniline monooxygenase): implicated via orthology, IEA based on Fmo2 (Dme)

Identifier: DOID:0060411
Synonyms: 1q21.1 contiguous gene deletion; 1q21.1 Deletion; 1q21.1 Microdeletion; 1q21.1 microdeletion syndrome; chromosome 1q21.1 deletion syndrome, 1.35-Mb
Parent terms: is a chromosomal deletion syndrome; is a Macrocephaly; is a Multiple Abnormalities
